Organism: Candida albicans SC5314
Source: Gene Ontology annotations
Aspect: biological process
Evidence codes: IBA biological aspect of ancestor

Genes annotated directly (1):
- YCS4 (condensin subunit): involved in, IBA

GO term: meiotic chromosome condensation
Compaction of chromatin structure prior to meiosis in eukaryotic cells.
Identifier: GO:0010032
Synonyms: chromosome condensation involved in meiotic cell cycle
Parent terms: is a chromosome condensation; is a chromosome organization involved in meiotic cell cycle
